microRNA set: SLTM
Species: Homo sapiens
Database: miEAA, NPInter mature

microRNAs (101):
- hsa-miR-106a-3p
- hsa-miR-106b-3p
- hsa-miR-1250-5p
- hsa-miR-1257
- hsa-miR-125b-2-3p
- hsa-miR-1290
- hsa-miR-1306-3p
- hsa-miR-130a-3p
- hsa-miR-130b-3p
- hsa-miR-1323
- hsa-miR-133b
- hsa-miR-141-3p
- hsa-miR-145-3p
- hsa-miR-146a-3p
- hsa-miR-146b-3p
- hsa-miR-148a-3p
- hsa-miR-148b-3p
- hsa-miR-152-3p
- hsa-miR-17-3p
- hsa-miR-188-3p
- hsa-miR-200a-3p
- hsa-miR-2054
- hsa-miR-20a-3p
- hsa-miR-20b-3p
- hsa-miR-212-5p
- hsa-miR-219a-1-3p
- hsa-miR-224-5p
- hsa-miR-2276-3p
- hsa-miR-3065-3p
- hsa-miR-3117-3p
- hsa-miR-3122
- hsa-miR-3148
- hsa-miR-3159
- hsa-miR-3163
- hsa-miR-3167
- hsa-miR-33b-3p
- hsa-miR-361-3p
- hsa-miR-377-3p
- hsa-miR-382-3p
- hsa-miR-409-5p
- hsa-miR-421
- hsa-miR-423-5p
- hsa-miR-4259
- hsa-miR-4261
- hsa-miR-4282
- hsa-miR-4325
- hsa-miR-454-3p
- hsa-miR-455-3p
- hsa-miR-466
- hsa-miR-487a-3p
- hsa-miR-489-3p
- hsa-miR-491-3p
- hsa-miR-494-3p
- hsa-miR-495-3p
- hsa-miR-497-3p
- hsa-miR-505-3p
- hsa-miR-513a-3p
- hsa-miR-513b-5p
- hsa-miR-513c-5p
- hsa-miR-514b-3p
- hsa-miR-518a-3p
- hsa-miR-519a-3p
- hsa-miR-519b-3p
- hsa-miR-519c-3p
- hsa-miR-519d-3p
- hsa-miR-520a-3p
- hsa-miR-520g-3p
- hsa-miR-520h
- hsa-miR-525-3p
- hsa-miR-526b-3p
- hsa-miR-527
- hsa-miR-532-3p
- hsa-miR-541-3p
- hsa-miR-548a-3p
- hsa-miR-548c-3p
- hsa-miR-548d-3p
- hsa-miR-548e-3p
- hsa-miR-548f-3p
- hsa-miR-548n
- hsa-miR-548o-3p
- hsa-miR-548t-5p
- hsa-miR-548u
- hsa-miR-548x-3p
- hsa-miR-561-3p
- hsa-miR-570-3p
- hsa-miR-582-3p
- hsa-miR-589-3p
- hsa-miR-590-3p
- hsa-miR-603
- hsa-miR-606
- hsa-miR-607
- hsa-miR-618
- hsa-miR-624-3p
- hsa-miR-628-3p
- hsa-miR-653-5p
- hsa-miR-7-1-3p
- hsa-miR-7-2-3p
- hsa-miR-876-3p
- hsa-miR-93-3p
- hsa-miR-933
- hsa-miR-935
